PFOCR Pathway Figure Associations 2024
Organism: Homo sapiens
Source: Harmonizome
Sets of genes/proteins extracted from pathway figures in research publications using optical character recognition, updated for 2024

## PMC3044050__F6
Spry2 and Spry2Y55F function in the context of EC MAPK signaling (Pathway Figure Optical Character Recognition, )
Genes: GRB2, RAF1, SOS1, SPRY2

## PMC2765277__F3
Scheme of part of the central metabolism of E (Pathway Figure Optical Character Recognition, )
Genes: ASPA, CIT, MAL

## PMC2719559__F2
Paracrine and autocrine mechanisms of Akt-mediated tumor-stromal interactions (Pathway Figure Optical Character Recognition, )
Genes: CCL5, CCR5, CXCR4, IGF1

## PMC3073074__F1
The pathway of propionyl-CoA to succinyl-CoA metabolism is displayed (Pathway Figure Optical Character Recognition, )
Genes: MCEE, MMAA, MMAB, PCCA, PCCB

## PMC3064890__F4
BRCA2/RAD51 pathway in response to DSBs (Pathway Figure Optical Character Recognition, )
Genes: ATM, ATR, ATRIP, BRCA2, EMSY, HP

## PMC2828057__F1
Genetic factors influencing cytarabine therapy (Pathway Figure Optical Character Recognition, )
Genes: CDA, DCK, DCTD, NT5C2, RRM1, RRM2

## PMC3163765__F2
Signal Transducer and Activator of Transcription 5a/b: Biomarker and Therapeutic Target in Prostate and Breast Cancer (Pathway Figure Optical Character Recognition, )
Genes: AR, JAK2, STAT5A, STAT5B

## PMC3187166__F1
Selected part of the central metabolism in C (Pathway Figure Optical Character Recognition, )
Genes: CS, ENO1, GAPDH, PTS

## PMC3204314__F7
Signalling by vitamin A and retinol-binding protein in regulation of insulin responses and lipid homeostasis (Pathway Figure Optical Character Recognition, )
Genes: JAK2, SOCS3, STRA6

## PMC3178285__F5
Proposed signaling of TNFA- and leptin-induced EL upregulation in primary placental ECs (Pathway Figure Optical Character Recognition, )
Genes: LEPR, LIPG, MADD, TRADD, TRAF2

## PMC2933224__F3
Gradient Descent Optimization in Gene Regulatory Pathways. (Pathway Figure Optical Character Recognition, )
Genes: GATA3, STAT3, STAT6

## PMC3213081__F1
The P2X7 Receptor in Infectious Diseases (Pathway Figure Optical Character Recognition, )
Genes: ARG1, CEBPB, IL1B, NLRP3, RHOA

## PMC2910227__F3
Cellular Functions of Transient Receptor Potential channels (Pathway Figure Optical Character Recognition, )
Genes: BTK, INSR, PTEN

## PMC3241725__F3
Bacterial manipulation of host pro-survival pathway (Pathway Figure Optical Character Recognition, )
Genes: BCL2, BNIP3, CASP3, NOD1

## PMC2800957__F1
Targets for lithium's neuroprotective effects (Pathway Figure Optical Character Recognition, )
Genes: BAD, BDNF, CTNNB1, MARCKS

## PMC3159004__F2
TLR-independent innate immune responses (Pathway Figure Optical Character Recognition, )
Genes: C2, IRF3, NFATC1

## PMC2856528__F1
The three complement activation pathways, converging to cleave C3 (Pathway Figure Optical Character Recognition, )
Genes: C1R, C1S, C2, C3, C4B

## PMC3070484__F1
iNKT cell autoreactivity: what is "self" and how is it recognized? (Pathway Figure Optical Character Recognition, )
Genes: APC, APCS, CD1D, CD28, CD40, ICOS

## PMC3148288__F1
ERM proteins are scaffolds for cAMP signaling pathways (Pathway Figure Optical Character Recognition, )
Genes: ARF6, CD4, CSK, LCK

## PMC2818240__F5
Oxidative stress and glutathione in TGF-Beta-mediated fibrogenesis (Pathway Figure Optical Character Recognition, )
Genes: SMAD2, SMAD3, SMAD4, SP1

## PMC2956880__F4
Schematic diagram showing the interaction of the p75NTR and TrkB signaling pathways (Pathway Figure Optical Character Recognition, )
Genes: APAF1, BAD, BDNF, GAB1, UNK

## PMC2763047__F3
Fibroblast Growth Factor Receptor Signaling Pathway as a Mediator of Intrinsic Resistance to EGFR-specific Tyrosine Kinase Inhibitors in Non-Small Cell Lung Cancer (Pathway Figure Optical Character Recognition, )
Genes: AREG, EGFR, EREG, FGF2, FGF9, TGFA

## PMC2722250__F2
Silent chromatin assembly in budding and fission yeast (Pathway Figure Optical Character Recognition, )
Genes: ARC, CHP1, CHP2

## PMC2934775__F9
Fluxmap of the glycolysis, penthose phosphate pathway, and citric acid cycle for the experiment where nitrogen-limiting medium is changed to carbon-limiting medium at time zero (Pathway Figure Optical Character Recognition, )
Genes: CIT, MAL, PTS, TK2

## PMC3203793__F1
Sir-two-homolog 2 (Sirt2) modulates peripheral myelination through polarity protein Par-3/atypical protein kinase C (aPKC) signaling. (Pathway Figure Optical Character Recognition, )
Genes: APC, GSK3B, SIRT2

## PMC2849646__F3
Frequent amplification and overexpression of multiple EGFR-family-signaling components in non-small cell lung cancer (NSCLC) (Pathway Figure Optical Character Recognition, )
Genes: AKT1, CDK5, EGFR, GRB2, SHC1

## PMC3110730__F1
Wnt signaling and regulation of Beta-catenin in tumorigenesis (Pathway Figure Optical Character Recognition, )
Genes: APC, CCND1, CREBBP, CTNNB1, TCF4

## PMC3133834__F1
Activation of the Fas/FasL apoptotic pathway by interaction of Fas+ cells with FasL (Pathway Figure Optical Character Recognition, )
Genes: BID, DIABLO, FAS, FASLG

## PMC2919370__F4
Fanconi Anemia Proteins and Endogenous Stresses (Pathway Figure Optical Character Recognition, )
Genes: ATR, ATRIP, FANCA, FANCE, FANCI

## PMC3137012__F8
Hypothesis of insulin signaling pathways associated with the regulation of CIDEA and CIDEC expression in human adipocytes (Pathway Figure Optical Character Recognition, )
Genes: AKT1, AKT2, CIDEA, CIDEC

